Organism: Homo sapiens
Source: miEAA, miRPathDB WikiPathways mature

microRNAs (23):
- hsa-miR-99a-5p
- hsa-miR-125a-5p
- hsa-miR-4803
- hsa-miR-223-3p
- hsa-miR-100-5p
- hsa-miR-16-5p
- hsa-miR-133b
- hsa-miR-496
- hsa-miR-27a-3p
- hsa-miR-196b-5p
- hsa-miR-126-3p
- hsa-miR-29c-3p
- hsa-miR-3065-5p
- hsa-miR-155-5p
- hsa-miR-199a-3p
- hsa-miR-128-3p
- hsa-miR-34a-5p
- hsa-miR-125b-5p
- hsa-miR-138-5p
- hsa-miR-155-3p
- hsa-miR-22-3p
- hsa-miR-32-3p
- hsa-miR-28-5p

microRNA set: Caloric restriction and aging
